CREB1 (cAMP responsive element binding protein 1) (part 3 of 9)
Homo sapiens, UniBind robust binding sites

Method: ChIP-seq peaks with a well-placed motif match, within 1000 bases of a transcription start site; from most of the collection's experiments

Genes with a site, most supported first, continued:
SRRT, PLOD3, ZNHIT1, FIS1, PMPCB, LINC-PINT, MKLN1, NUP205, AC083880.1, ZNF783, TMUB1, FDFT1, AC069185.1, MTUS1, ASAH1, ENSG00000245281, ADRA1A, PPP2CB, THAP1, ENSG00000286837, TCEA1, TGS1, TMEM68, CHCHD7, PLAG1,
RDH10-AS1, ELOC, MRPS28, LRRCC1, PARAIL, RIPK2, CPQ, NCALD, RRM2B, ENSG00000246263, UBR5, ENSG00000253582, EXT1, ZHX2, ENSG00000272384, AC068228.3, SQLE, SQLE-DT, CYRIB, ZNF696, ENSG00000272172, ZFTRAF1, AC084125.1, C8orf33, PLGRKT,
LINC02851, DMAC1, FOCAD, FOCAD-AS1, DNAJA1, ATOSB, GNE, GRHPR, TRMT10B, RFK, CTSL, ENSG00000287750, NFIL3, IARS1, SLC71A3P, SEC61B, ALG2, RAD23B, HSDL2, ZFP37, PDCL, RABGAP1, ENSG00000286718, PSMB7, ZBTB43,
STXBP1, DNM1, TMEM141, ENSG00000272896, MAN1B1, MAN1B1-DT, NRARP, GTPBP6, AKAP17A, MOSPD2, FANCB, ZRSR2, RPGR, ZNF41, ENSG00000196741, ARAF, ENSG00000289890, TFE3, WDR45, FAAH2, KIF4A, PDZD11, JPX, ENSG00000274430, ENSG00000276784,
PGK1, TAF9B, HDX, CENPI, BEX4, BEX2, SLC25A53, WDR44, RNF113A, NDUFA1, PHF6, RTL8C, SMIM10L2B, FAM3A, G6PD, NOC2L, AL645608.1, ACAP3, PUSL1, AL590822.1, ENSG00000289610, WRAP73, RPL22, KLHL21, TMEM201,
PGD, PEX14, EFHD2, LOC124903852, CPLANE2, ALDH4A1, RSRP1, AL031432.3, SH3BGRL3, ARID1A, ENSG00000290006, GPN2, SLC9A1, WASF2, ATP5IF1, ENSG00000290123, SNHG12, SNORA16A, AL360012.1, RNU11, TMEM39B, AL445248.1, AL109945.1, ZBTB8A, S100PBP,
YARS1, AGO1, ZC3H12A, LITATS1, CDCA8, ZMPSTE24, ENSG00000259943, ZFP69B, ZFP69B-DT, ENSG00000272145, CITED4, ENSG00000204060, YBX1, ENSG00000285728, ENSG00000288955, SLC2A1, SLC2A1-DT, RNU5F-1, UROD, HECTD3, KLHL27, TTC39A, ZFYVE9, COA7, ZYG11A,
CZIB, CZIB-DT, PARS2, LINC01767, MIER1, DEPDC1, DEPDC1-AS1, LRRIQ3, FPGT, FPGT-TNNI3K, PIGK, ENSG00000289212, USP33, PRKACB, ENSG00000271576, RPF1, KYAT3, RBMXL1, LRRC8C, LRRC8C-DT, ENSG00000271949, MIR760, AL049796.1, ALG14, SORT1,
STRIP1, VANGL1, TRIM45, ENSG00000290121, OTUD7B, TARS2, MCL1, LOC107985203, MLLT11, RIIAD1, MRPL9, OAZ3, S100A2, TRIM46, KRTCAP2, THBS3, MTX1, CLK2, RAB25, HDGF, TAGLN2, DCAF8, DCAF8-DT, USF1, ENSG00000289121,
DUSP12, KIFAP3, PRDX6, RABGAP1L, TOR1AIP2, CEP350, AL353708.1, ENSG00000289589, IER5, RNF2, SWT1, TRMT1L, PTGS2, ENSG00000273129, CDC73, KIF14, IPO9, IPO9-AS1, ELF3, ENSG00000234678, ENSG00000288925, SNRPE, ETNK2, RAB29, AC119673.1,
DYRK3, DYRK3-AS1, ENSG00000203709, RNU5A-8P, LYPLAL1, LYPLAL1-DT, BROX, AIDA, DISP1, CNIH4, LOC105373289, LINC01348, RPL23AP23, LINC01347, ZBTB18, ENSG00000289055, ADSS2, NET1, ASB13, RBM17, OPTN, CCDC3, ENSG00000289266, RSU1, LOC105376435,
TRDMT1, AL359546.1, EPC1, ITGB1, ITGB1-DT, ASAH2B, AL589794.2, AC022387.2, CTNNA3, CCAR1, KIFBP, CHCHD1, ENSG00000288823, SAMD8, PTEN, KLLN, MLDHR, FGFBP3, FGFBP3-AS1, PAWRP1, MMS19, MORN4, PI4K2A, R3HCC1L, COX15,
CUTC, ENSG00000285932, MRPL43, TWNK, LZTS2, ELOVL3, FBXL15, CUEDC2, SUFU, NT5C2, TAF5, MXI1, NSMCE4A, TACC2, CHST15, LHPP, EEF1AKMT2, ENSG00000258539, ABRAXAS2, FANK1-AS1, MTG1, SIRT3, PSMD13, PNPLA2, TOLLIP,
TOLLIP-DT, KCNQ1OT1, FHIP1B, CNGA4, TMEM41B, LOC124902629, ENSG00000289919, NCR3LG1, AC124798.2, ARL14EP, ARL14EP-DT, DNAJC24, DCDC1, PDHX, AC068205.2, ALKBH3-AS1, AC087521.3, PRDM11, CHRM4, CSTPP1, FNBP4, SSRP1, TIMM10, CLP1, SELENOH,
ENSG00000254732, MRPL16, ENSG00000257052, VPS37C, FADS3, FTH1, ENSG00000279491, RNU2-2, TRPT1, NUDT22, CATSPERZ, MAP4K2, SNX15, ENSG00000270775, SYVN1, FRMD8, RNASEH2C, FIBP, SF3B2, RAB1B, ENSG00000254762, AP001107.5, NPAS4, ANKRD13D, KMT5B,
TPCN2, ARAP1, SPCS2, XRRA1, DGAT2, DGAT2-DT, AP003680.1, AQP11, GAB2, TAF1D, BKGD, ENSG00000284057, CCDC82, JRKL, TMEM123, DYNC2H1, SLC35F2, RAB39A, IFT46, DDX6, RPS25, TRAPPC4, ENSG00000283704, H2AX, ENSG00000289124,
NLRX1, EI24, ENSG00000289223, SNX19, TULP3, FERRY3, RAD51AP1, C12orf57, RNU7-1, U47924.2, PHC1, DENND5B-AS1, BICD1, BICD1-AS1, ALG10, ALG10B, GXYLT1, TMEM117, ENSG00000269514, CACNB3, ENSG00000258017, TUBA1B, FMNL3, LARP4, DIP2B,
LETMD1, ATG101, EIF4B, PFDN5, ENSG00000288663, ATP5MC2, BLOC1S1, ENSG00000258311, GDF11, CS, ENSG00000257303, NACA, NEMP1, CDK4, TSFM, CTDSP2, XPOT, TBC1D30, GNS, ENSG00000288591, TMBIM4, ENSG00000228144, SLC35E3, RAB3IP, NAP1L1,
PPP1R12A, PPP1R12A-AS1, SLC6A15, EEA1, LINC02453, TMPO, TMPO-AS1, IKBIP, NUP37, PARPBP, IGF1, MTERF2, CRY1, AC078929.1, USP30, AC007637.1, KCTD10, UBE3B, C12orf76, ATP2A2, AC026765.2, RFC5, WSB2, LOC105370024, BICDL1,
RAB35, RAB35-AS1, SIRT4, PLA2G1B, RNF10, LOC128071547, MLEC, RNF34, AC084018.2, VPS33A, ENSG00000256861, ENSG00000257097, DENR, ABCB9, ARL6IP4, DDX55, LOC105370047, NCOR2, MIR5188, ULK1, EP400P1, FBRSL1, PGAM5, ZNF140, MIPEPP3,
LOC101928764, MICU2, NUP58, AL590787.1, ENSG00000289827, ENSG00000186184, SLC46A3, SLC7A1, ENSG00000237637, KPNA3, AL136301.1, INTS6-AS1, DIAPH3, PCDH9, NDFIP2, NDFIP2-AS1, SPRY2, TGDS, MBNL2, RAP2A, IPO5, LIG4, AL162497.1, IRS2, RAB20,
NAXD, NAXD-AS1, ANKRD10, AL442128.2, MCF2L, DAD1, ABHD4, AC243965.2, LRP10, HAUS4, MIR4707, PSMB5, AP4S1, STRN3, RNU6-8, LRR1, ENSG00000214900, SOS2, SAV1, ENSG00000289866, ERO1A, GNPNAT1, GNPNAT1-DT, DDHD1, DDHD1-DT,
CNIH1, ARID4A, PSMA3-AS1, TIMM9, KIAA0586, HIF1A, ENSG00000258777, ESR2, AL161756.1, ZBTB25, ZBTB1, SPTB, DCAF5, MED6, PCNX1, AC004825.2, ZFYVE1, PNMA1, PTGR2, ENSG00000258653, NEK9, AL049780.2, TMED10, AL691403.2, CIPC,
ENSG00000259164, GTF2A1, GTF2A1-AS1, FOXN3, FOXN3-AS1, PSMC1, NRDE2, BCL11B, HSP90AA1, RCOR1, AC022613.2, SLC12A6, SRP14, SRP14-DT, GCHFR, NDUFAF1, TMEM87A, GANC, CCNDBP1, AC068724.1, LOC124903478, PDIA3, CATSPER2P1, EIF3J, EIF3J-DT,
AFG2B, CEP152, ENSG00000259700, SHC4, EID1, DTWD1, FAM227B, ARPP19, ZNF280D, ADAM10, ENSG00000286897, SLTM, GTF2A2, USP3-AS1, HERC1, PPIB, PIF1, STOML1, COX5A, NEIL1, ENSG00000275645, MAN2C1, ENSG00000260274, MORF4L1, ST20-MTHFS,
ENSG00000288604, SNHG21, AC105339.6, WDR73, KLHL25, MRPS11, MRPL46, MIR9-3, RHCG, TICRR, FAM174B, ENSG00000288872, CAPN15, ENSG00000277142, METTL26, UNKL, NME3, TEDC2-AS1, PDPK1, HCFC1R1, THOC6, ZNF174, ZSCAN32, MGRN1, ALG1,
EEF2KMT, AC026458.2, ENSG00000140650, TMEM186, USP7, EMP2, NUBP1, ENSG00000289073, ZC3H7A, AC010654.1, MARF1, MIR484, ENSG00000291073, GGA2, ENSG00000262587, LCMT1P1, CLN3, ENSG00000261832, RABEP2, MAZ, AC009133.2, ENSG00000280607, ALDOA, AC093512.1, ZNF747-DT,
ENSG00000261459, ZNF785, AC093249.2, FUS, VPS35, ORC6, HEATR3, ENSG00000259843, TENT4B, GNAO1, GNAO1-DT, MT2A, ENSG00000288753, GINS3, AC009118.2, CIAO2B, CES2, PLEKHG4, RIPOR1, ENSG00000261884, SLC7A6, TANGO6, UTP4, CHTF8, DERPC,
CMTR2, LOC102723786, TMEM231, AC025287.2, GABARAPL2, LOC112268165, MBTPS1, ENSG00000260018, KIAA0513, ENSG00000289551, C16orf95, C16orf95-DT, KLHDC4, ENSG00000260498, CYBA, CDT1, APRT, ACSF3, SPATA2L, RPA1, SMYD4, NCBP3, ARRB2, C17orf107, C1QBP,
DERL2, MIS12, MED31, C17orf100, TEKT1, SNORA48, SHBG, SAT2, CYB5D1, NAA38, VAMP2, ENSG00000263620, MIR4521, ZNF18, ENSG00000289910, HS3ST3A1, PLD6, FLCN, ENSG00000264187, AC087164.1, LINC03146, POLDIP2, VMA12, ENSG00000258924, ERAL1,
DHRS13, BLMH, CRLF3, NR1D1, KLHL11, DNAJC7, PSMC3IP, AC067852.5, RPL27, UBTF, AC003102.1, ENSG00000288877, LOC124904009, DBF4B, HEXIM1, AC142472.1, EFCAB13, ENSG00000263293, SNX11, HOXB9, NME2, DYNLL2, DYNLL2-DT, MKS1, LPO,
LOC105371841, MTMR4, ENSG00000289147, RNU1-108P, TRIM37, LOC124904039, PRR11, SKA2, LOC100996660, AC025048.7, TACO1, GNA13, PITPNC1, SOX9-AS1, ENSG00000227036, SSTR2, ENSG00000264860, COG1, MIR3678, TRIM65, AC087289.2, MXRA7, SNHG20, SCARNA16, MIR6516,
ENSG00000267676, CYTH1, AC116025.2, GAA, BAIAP2, SLC38A10, ENSG00000185168, PYCR1, GPS1, RFNG, HEXD, OGFOD3, MYL12A, AP005329.3, PTPRM, RALBP1, SPIRE1, PTPN2, ENSG00000266969, NPC1, TRAPPC8, AC009831.1, LOC112268208, ASXL3, ENSG00000267642,
NOL4, AC104985.2, ZSCAN30, ZNF271P, AC011815.1, INO80C, ENSG00000267140, ENSG00000289891, RMP24, ENSG00000278986, PIK3C3, ARK2N, MBD2, ATP8B1-AS1, AC064801.1, RTTN, LOC105372180, ENSG00000267751, RNF126, AC004156.1, PALM, KISS1R, ARID3A, CIRBP, CIRBP-AS1,
DAZAP1, REEP6, PCSK4, MEX3D, REXO1, KLF16, ADAT3, SCAMP4, HDGFL2, MYDGF, UHRF1, RPL36, CLPP, AC011491.3, SLC25A23, MCOLN1, STXBP2, AC008763.1, TRAPPC5, EVI5L, FBXL12, LOC124900430, EIF3G, ICAM5, ENSG00000167807,
FDX2, QTRT1, DNM2, MIR638, PRKCSH, ODAD3, ENSG00000289985, HOOK2, DNASE2, AC020934.2, BRME1, CC2D1A, DDX39A, BABAM1, ENSG00000269307, DDA1, MVB12A, AC010319.3, UPF1, ATP13A1, ENSG00000266904, ZNF56P, ZNF726, DPY19L3, DPY19L3-DT,
PEPD, HPN, USF2, COX6B1, ENSG00000226510, ENSG00000267786, TBCB, POLR2I, ENSG00000279504, ZNF382, ZNF585A, ZNF607, ENSG00000267552, DPF1, YIF1B, CATSPERG, ACTN4, RPS16, PRX, L34079.3, ZNF284, CLASRP, PPP1R37, TMEM160, LIG1,
ZSWIM9, DBP, LIN7B, ALDH16A1, BCL2L12, IRF3, MED25, PTOV1-AS1, ENSG00000268889, ZNF808, SYT5, ZNF784, ZNF17, ZNF550, ZNF776, ZNF418, A1BG-AS1, ZNF497, ENSG00000268230, ENSG00000269054, ZNF324, SLC27A5, AC012313.9, RPS7, LOC124907726,
KIDINS220, RRM2, ITSN2, KIF3C, CENPA, AGBL5, PREB, LBH, DPY30, ENSG00000288937, BIRC6, HNRNPLL, ENSG00000289065, BCL11A, B3GNT2, TMEM17, MDH1, WDPCP, ENSG00000226756, ENSG00000288986, LINC01816, PRADC1, CCT7, BOLA3, BOLA3-DT,
MOGS, AC005041.5, DQX1, SUCLG1, ENSG00000289076, DNAH6, STARD7, FHL2, MTLN, ZC3H8, EPB41L5, RNU4ATAC, ENSG00000265451, CLASP1, NIFK-AS1, TSN, SAP130, RIF1, BAZ2B-AS1, PSMD14, PSMD14-DT, GCA, TLK1, DCAF17, METTL8,
ITGA6, IFT70B, IFT70A, RBM45, PRKRA, PJVK, DUSP19, NAB1, AC006460.2, STK17B, ENSG00000282836, SATB2, ORC2, ENSG00000183308, CASP10, FAM117B, ICA1L, ABI2, ZDBF2, FASTKD2, MDH1B, RPE, XRCC5, CTDSP1, WNT10A,
DNPEP-AS1, OBSL1, ACSL3, NPPC, PER2, ANKMY1, DUSP28, RBCK1, FKBP1A, ENSG00000274322, MIR6869, SNRPB, NOP56, MIR1292, MRPS26, UBOX5, FASTKD5, MAVS, PANK2, ENSG00000229539, PRNP, TMX4, ENSG00000229766, SLX4IP, SPTLC3,
SNRPB2, AL034428.1, RRBP1, SMIM26, ENSG00000284776, NAA20, LINC00261, NAPB, MAP1LC3A, ROMO1, NFS1, DHX35, ENSG00000261431, AL023803.3, OSER1, OSER1-DT, TOMM34, STK4, TNNC2, SNX21, NCOA5, ELMO2, PARD6B, ZFP64, RAB22A,
ENSG00000291067, VAPB, PRELID3B, ADRM1, TCFL5, YTHDF1, NKAIN4, ARFGAP1, PPDPF, APP, HEMK2, SOD1, ENSG00000234509, URB1, ENSG00000256073, CBR3-AS1, CHAF1B, VPS26C, AP001412.1, GET1, GET1-SH3BGR, SH3BGR, MCM3AP, YBEY, DIP2A,
ENSG00000289421, DGCR2, AC004471.1, SLC25A1, MRPL40, RTL10, TXNRD2, MAPK1, IGLV9-49, ZNF280B, BCR, BCRP8, ZNF70, SELENOM, INPP5J, Z82244.1, MYH9, AL031587.3, DDX17, SUN2, DNAL4, ATF4, TNRC6B, TCF20, ARFGAP3,
PNPLA3, ATXN10, BRD1, PIM3, TRABD, CHKB, BHLHE40, THUMPD3, AC026191.1, BRPF1, TADA3, ARPC4, ARPC4-TTLL3, RPL32, AC090945.1, RARB, SLC4A7, AZI2, ZCWPW2, ENSG00000283563, FBXL2, LOC124909362, FYCO1, ENSG00000288717, SCAP,
ELP6, DHX30, PRKAR2A, PRKAR2A-AS1, MIR191, ENSG00000290315, BSN, BSN-DT, GNAI2, SEMA3B, TUSC2, NPRL2, CYB561D2, ENSG00000272104, HEMK1, MAPKAPK3, ABHD14B, ACY1, POC1A, NISCH, STIMATE, STIMATE-MUSTN1, HESX1, APPL1, ENSG00000163602,
CGGBP1, ZNF654, LOC128031834, CRYBG3, ENSG00000282527, CPOX, FILIP1L, CEP97, NXPE3, BBX, CIP2A, DZIP3, GSK3B, GSK3B-DT, FAM162A, MIX23, WDR5B, WDR5B-DT, ENSG00000242531, KPNA1, LOC107984000, FAM86JP, LINC02614, AC092903.2, ZXDC,
CHCHD6, GATA2, ENSG00000244300, FAM86HP, MRPL3, LOC105374114, CPNE4, MSL2, NME9, MRPS22, TFDP2, ATR, DIPK2A, RNF13, SELENOT, LINC00881, IQCJ-SCHIP1, USP13, MCCC1, KLHL24, YEATS2, AC131235.3, ALG3, EEF1AKMT4, EEF1AKMT4-ECE2,
EIF4G1, EIF4A2, AC112907.3, OPA1, EEF1A1P23, ENSG00000289385, HES1, ENSG00000231770, XXYLT1, FBXO45, WDR53, FGFRL1, CTBP1, CTBP1-DT, ZFYVE28, SH3BP2, FAM86EP, ENSG00000253917, LINC02482, MRFAP1L1, AFAP1, FAM86KP, LOC105369250, CPEB2, MED28,
MED28-DT, NCAPG, DCAF16, PPARGC1A, DHX15, LINC02265, TMEM33, ENSG00000249771, KCTD8, NFXL1, SLAIN2, PAICS, SRP72, ENSG00000289393, POLR2B, NOA1, CENPC, UTP3, CXCL2, ENSG00000289241, SDAD1, NFKB1, AF213884.3, ANKRD50, ELF2,
ENSG00000288785, TBC1D9, ENSG00000273472, OTUD4, GATB, PLRG1, MAP9, DDX60L, ENSG00000198948, SPCS3, SPCS3-AS1, ENSG00000289149, DCTD, CDKN2AIP, TRAPPC11, RWDD4, AC074194.1, PDLIM3, BRD9, TRIP13, IRX4, ENSG00000249116, LINC02226, MIR4458HG, AC091965.1,
MARCHF6, MARCHF6-DT, TRIO, ZNF622, ENSG00000289112, C5orf22, DROSHA, RAI14, OXCT1, ENSG00000248668, ENSG00000177738, PELO-AS1, SMIM15, ENSG00000251279, KIF2A, ENSG00000288643, AK6, RAD17, TAF9, MRPS27, PTCD2, BTF3, ENSG00000272525, POC5, IQGAP2,
SCAMP1-AS1, ZFYVE16, ENSG00000289317, XRCC4, TMEM167A, POLR3G, MBLAC2, LUCAT1, SLF1, KIAA0825, AC025766.1, ENSG00000250362, GIN1, PPIP5K2, MAN2A1, ATG12, AP3S1, CEP120, CSNK1G3, ENSG00000288766, SLC12A2-DT, DDX46, TXNDC15, MACROH2A1, AC026691.1,
SMAD5, ENSG00000275646, ENSG00000277524, CTNNA1, MATR3, ENSG00000254363, DIAPH1-AS1, NDFIP1, KCTD16, FBXO38, ENSG00000247199, MIR378A, SLC26A2, TCOF1, SYNPO, ZNF300, ATOX1, G3BP1, LOC100652758, SAP30L, SAP30L-AS1, LARP1, HAVCR2, MED7, RNF145,
MAT2B, PANK3, UBTD2, FAM193B, ENSG00000272459, PHYKPL, CNOT6, ENSG00000280161, LINC01962, RIPK1, PRP4K, AL138831.1, ECI2, ECI2-DT, AL136309.4, CDYL, FARS2, LYRM4, SSR1, ENSG00000285219, AL445430.2, ENSG00000237786, ENSG00000271888, H3C1, H4C1,
H3C4, H2BC8, H2AC8, ENSG00000290055, ZNF391, H4C11, ENSG00000286819, Z98745.2, SCAND3, ENSG00000204709, HLA-B, ENSG00000271581, NFKBIL1, ATP6V1G2, ATP6V1G2-DDX39B, ENSG00000227198, HSPA1A, HSPA1L, C2, GPSM3, HLA-DQB1, HLA-DPB1, HLA-DPB2, ENSG00000291111, CUTA,
HMGA1, ENSG00000288879, BLTP3A, TFEB, PEX6, XPO5, POLH, SLC35B2, ZNF451, SLC17A5, AL132875.3, DOP1A, PGM3, RWDD2A, CEP162, TBX18, SNHG5, LYRM2, NDUFAF4, PRDM1, RTN4IP1, QRSL1, MTRES1, SEC63, ENSG00000272476,
FYN, RWDD1, ENSG00000289304, MAN1A1, AL078600.1, HSF2, NCOA7, TBPL1, LOC128092253, FBXO30, EPM2A-DT, SHPRH, AL138916.1, KATNA1, PCMT1, RAET1E-AS1, RAET1K, FBXO5, AL080276.2, MTRF1L, TMEM181, IGF2R, LOC102724087, ENSG00000270419, QKI,
SFT2D1, LOC100289495, MPC1, PDCD2, DNAAF5, PRKAR1B, GET4, AC073957.1, MAD1L1, EIF3B, TTYH3, ANKMY2, ENSG00000290069, SP4, IGF2BP3, HOTAIRM1, ENSG00000276528, ZNRF2, KBTBD2, NT5C3A, RP9, YAE1-DT, YAE1, COA1, TMED4,
AC004938.2, ZMIZ2, HUS1, CLDN3, CLDN4, GTF2I, RHBDD2, STYXL1, MDH2, FZD1, ASNS, TECPR1, BAIAP2L1, SMURF1, ARPC1A, ENSG00000284292, LOC105375421, MCM7, AP4M1, LRCH4, FBXO24, RNU6-1104P, IFT22, KMT2E, EFCAB10,
TMEM168, SMIM30, ENSG00000289630, FOXP2, HILPDA, HILPDA-AS1, ENSG00000273184, METTL2B, AHCYL2, MKLN1-AS, EXOC4, TMEM140, WDR91, MKRN1, PDIA4, ZNF746, ZNF767P, ZNF862, ENSG00000214106, INSIG1, INSIG1-DT, EN2, EN2-DT, ERICH1, AGPAT5,
PPP1R3B, MICU3, ENSG00000289225, MTUS1-DT, ATP6V1B2, SLC39A14, TNFRSF10A, TNFRSF10A-DT, R3HCC1, PBK, LOC100130612, ELP3, LEPROTL1, ENSG00000289334, GTF2E2, UBXN8, RAB11FIP1, GPAT4, ENSG00000253133, KAT6A, ENSG00000253330, RGS20, BPNT2, SDCBP, CHD7,
ASPH, MIR4470, GGH, VCPIP1, C8orf44-SGK3, ENSG00000245910, PPP1R42, ARFGEF1, ARFGEF1-DT, RPL7, RDH10, STAU2-AS1, PEX2, ENSG00000288756, TPD52, OSGIN2, NBN, TMEM67, DPY19L4, CCNE2, PLEKHF2, TSPYL5, POP1, RIDA, COX6C,
AC105328.1, KLF10, LRP12, SYBU, C8orf76, NDUFB9, TATDN1, ENSG00000253720, ZFAT, CHRAC1, PTK2, JRK, PUF60, ENSG00000287222, PLEC, SHARPIN, HSF1, BOP1, ADCK5, TONSL, SLC33A2, ZNF7, ZNF16, JAK2, ERMP1,
AL354707.1, MPDZ, AL162386.2, ZCCHC7, LOC105376034, FBXO10, SHB, ALDH1B1, CEMIP2, C9orf40, ENSG00000203321, GCNT1, VPS13A, VPS13A-AS1, TLE4, AUH, CARD19, LOC101927993, FAM120AOS, ZNF169, LINC02603, ERCC6L2-AS1, ERCC6L2, TDRD7, AL512590.3,
ANP32B, CORO2A, ZNF483, PTBP3, KIAA1958, ENSG00000230185, PHF19, AL359636.1, AL359636.2, LHX2, ENSG00000289285, SNORA65, CDK9, MIR3960, MIR2861, FPGS, PIP5KL1, CIZ1, SLC27A4, GLE1, DYNC2I2, SET, ENDOG, ENSG00000204055, UBE2V1P4,
TOR1A, FAM78A, POMT1, GTF3C4, DDX31, CACFD1, BRD3OS, QSOX2, PHPT1, FBXW5, C8G, MRPL41, ARRDC1, ENSG00000283411, SLC25A6, STS, PUDP, MIR4767, MSL3, TMSB4X, OFD1, TRAPPC2, AP1S2, RBBP7, UBA1,
ZNF81, SUV39H1, PQBP1, TIMM17B, MAGIX, UBQLN2, ARHGEF9, LOC128031833, TAF1, OGT, UPRT, BEX5, BEX3, NCBP2L, PLS3, SLC25A5, SLC25A5-AS1, MCTS1, HPRT1, RTL8A, FMR1, FMR1-AS1, ENSG00000274086, MTM1, VMA21,
AF274853.1, NSDHL, CETN2, FLNA, RAB39B, SDF4, B3GALT6, MXRA8, MRPL20, TMEM52, MORN1, RER1, AL031848.2, DNAJC11, ENSG00000238290, ENSG00000227634, CTNNBIP1, CENPS, CENPS-CORT, AL139424.1, TARDBP, RNU5E-4P, PLOD1, MIIP, TMEM51,
TMEM51-AS1, DNAJC16, DDI2, RNU1-1, AL137802.2, OTUD3, EIF4G3, ALPL, ELOA, SRSF10, PAQR7, PDIK1L, RPS6KA1, PIGV, DNAJC8, AL354919.2, ENSG00000290045, AL139286.2, ADPRS, INPP5B, MACF1, PPT1, P3H1, C1orf50, ENSG00000283580,
CDC20, CDC20-DT, ERI3, RNU5D-1, SNORD46, MAST2, LRRC41, UQCRH, CMPK1, TUT4, ECHDC2, SSBP3, LOC101926907, LINC02777, FGGY, PATJ, ENSG00000271200, ATG4C, ENSG00000288804, DNAI4, ENSG00000289394, SLC35D1, ZZZ3, MIGA1, RNA5SP21,
TTLL7, ZNHIT6, SH3GLB1, CLCA4-AS1, TGFBR3, EVI5, MTF2, SLC35A3, AC118553.1, ENSG00000283761, RTCA, ENSG00000224616, RNPC3, RNPC3-DT, AMPD2, LOC105378895, WDR77, ATP5PB, WNT2B, LRIG2, LRIG2-DT, CD58, TENT5C, TENT5C-DT, POLR3C,
RNF115, AC243547.2, RNVU1-3, ENSG00000206828, LINC00869, PLEKHO1, RPRD2, ENSG00000203804, SEMA6C, ENSG00000289288, PI4KB, AL391069.3, CGN, SNX27, GATAD2B, LOC101928059, DENND4B, ENSG00000289935, ATP8B2, CKS1B, ADAM15, GBA1, SCAMP3, RUSC1, RUSC1-AS1,
ARHGEF2-AS1, MEX3A, MEF2D, GPATCH4, IGSF8, PEX19, NDUFS2, UCK2, TMCO1, BLZF1, NME7, GORAB, GORAB-AS1, RABGAP1L-DT, KIAA0040, RASAL2, RASAL2-AS1, C1orf220, NIBAN1, NEK7, CSRP1, CSRP1-AS1, MIR5191, PPFIA4, PIK3C2B,
YOD1, IRF6, ENSG00000289700, SLC30A1, NEK2, NEK2-DT, TAF1A, TAF1A-AS1, LINC01703, PSEN2, ENSG00000288674, CCSAP, ABCB10, COG2, TARBP1, ENSG00000289057, LGALS8, LGALS8-AS1, AKT3, BX323046.2, COX20, ZNF692, ZNF692-DT, AL513303.1, AL390294.1,
SEC61A2, AL157392.4, RPP38, RPP38-DT, HACD1, MLLT10, ENKUR, BAMBI, ENSG00000233825, EPC1-AS1, CUL2, ERCC6, PRKG1-AS1, RUFY2, HK1, TYSND1, DDIT4-AS1, DDIT4, MCU, P4HA1, USP54, CAMK2G, ENSG00000225652, POLR3A, PPIF,
AL844892.2, WAPL, WAPL-DT, PANK1, PANK1-AS1, SORBS1, CC2D2B, ZNF518A, AC021037.1, LOC112268065, PGAM1, OLMALINC, ENSG00000289301, OGA, TRIM8, ENSG00000166272, PCGF6, STN1, SFR1, SMC3, NHLRC2, DCLRE1A, SFXN4, MCMBP, EDRF1,
EDRF1-DT, AL158835.2, CALY, RASSF7, LMNTD2, MIR210, MIR210HG, BRSK2, CARS1, AC108448.3, MRPL17, EIF4G2, LOC101928053, PARVA, RRAS2, HIPK3, CD59, ZNF408, ARHGAP1, CELF1, MTCH2, UBE2L6, TMEM138, CYB561A3, LRRC10B,
MIR4488, DAGLA, EEF1G, ENSG00000289562, BSCL2, POLR2G, SNHG1, SNORD25, SNORD27, SNORD26, NRXN2, ATG2A, VPS51, ENSG00000278952, ENSG00000278050, ENSG00000278144, SNX32, BANF1, EIF1AD, KLC2, LOC124902694, B4GAT1, B4GAT1-DT, TCIRG1, ENSG00000289908,
MRGPRF, MRGPRF-AS1, MRPL48, PAAF1, COA4, ACER3, AMOTL1, CFAP300, PDGFD, CWF19L2, AP002433.1, POGLUT3, EXPH5, AP004609.3, HINFP, OAF, RPUSD4, SIRAL1, APLP2, PARP11, CHD4, ENSG00000285238, SMIM10L1, AC134349.1, GPR19,
APOLD1, GPRC5A, ATF7IP, H4C16, BMAL2, FAR2-AS1, FLJ13224, ETFBKMT, YARS2, AC087588.3, KIF21A, LOC124902923, SLC48A1, KMT2D, MCRS1, CERS5, TNS2, SLC61A1, AAAS, SCAT2, PDE1B, SMARCC2, AC073896.4, DCTN2, GIHCG,
USP15, MIR6125, TBK1, MDM2, RAB3IP-DT, GLIPR1L2, ZDHHC17, ALX1, CFAP54, APAF1, BLTP3B, CHPT1, NT5DC3, ENSG00000257327, HSP90B1, TTC41P, MIR3652, TCP11L2, PRDM4, GIT2, ANKRD13A, ENSG00000280426, ENSG00000289311, ANAPC7, GPN3,
FAM216A, TPCN1, FBXO21, POP5, SPPL3, ORAI1, PSMD9, ENSG00000256950, AC069503.4, CLIP1, RILPL1, TMED2, ENSG00000247373, SFSWAP, PUS1, ENSG00000255992, EP400, ENSG00000280311, ENSG00000289235, CRYL1, IFT88, LOC105370103, SKA3, MRPL57, GTF3A,
LNX2, PAN3, SPART-AS1, SPART, RFXAP, SMAD9, RGCC, LRRC63, CAB39L, SPRYD7, DLEU2, AL137060.3, INTS6, TDRD3, BORA, MZT1, MYCBP2, LOC127898562, ABCC4, ENSG00000260992, ENSG00000203441, TEX30, ABHD13, TEX29, ENSG00000235280,
ENSG00000289354, TTC5, AL356019.1, ENSG00000259130, SUPT16H, LOC107984643, ENSG00000256221, PRMT5, PRMT5-DT, AJUBA, SLC22A17, NFATC4, EGLN3, DORIP1, ENSG00000258633, FANCM, RPL36AL, MGAT2, DNAAF2, NEMF, DMAC2L, STYX, CGRRF1, TMEM260, NAA30,
PSMA3, TOMM20L, ENSG00000258658, SNAPC1, SGPP1, HSPA2-AS1, HSPA2, PALS1, ACTN1, ACTN1-DT, MAP3K9, MAP3K9-DT, MIDEAS, TGFB3, ANGEL1, LINC02288, POMT2, GSTZ1, SNW1, SLIRP-OT1, EFCAB11, ENSG00000259053, TRIP11, LGMN, DICER1,
DICER1-AS1, RNU1-47P, PPP1R13B, PPP1R13B-DT, AKT1, BTBD6, PACS2, TUBGCP5, UBE3A, DPH6, DPH6-DT, LOC105370777, GPR176, DNAJC17, ZFYVE19, CHAC1, JMJD7-PLA2G4B, JMJD7, AC020659.2, VPS39, ENSG00000261002, TMEM62, COXFA4L3, SECISBP2L, RNF111,
TPM1, ENSG00000259498, AC007950.2, SMAD6, MAP2K5, MAP2K5-DT, CLN6, ENSG00000260007, ENSG00000260173, PKM, PARP6, SEMA7A, SNUPN, ENSG00000260235, LOC101929408, UBE2Q2, SCAPER, IREB2, PSMA4, CTSH, AP3B2, C15orf40, ENSG00000260608, ENSG00000288850, ZNF592,
ZNF710, BLM, CRTC3-AS1, HDDC3, RGMA, TTC23, LRRC28, SELENOS, TARS3, DECR2, FBXL16, MRPS34, ENSG00000260565, PRSS30P, TNFRSF12A, CLDN6, LOC124900372, NAA60, LOC105371062, LINC01569, TFAP4, NAGPA, BFAR, SYT17, ENSG00000258186,
PLK1, PAGR1, TBX6, YPEL3, YPEL3-DT, ZNF764, MIR762HG, MIR4519, HSD3B7, ZNF843, CNEP1R1, CYLD, CYLD-AS1, MIR3181, AKTIP, RPGRIP1L, FTO, ARL2BP, SETD6, ENSG00000289004, NAE1, E2F4, SLC9A5, ZDHHC1, AC027682.4,
CENPT, THAP11, DPEP2NB, CYB5B, AARS1, TAT-AS1, ZNF821, IST1, ZFHX3, GLG1, ATMIN, ENSG00000260213, KLHL36, SLC7A5, BANP, CDK10, MC1R, METTL16, CLUH, AC005696.1, ZNF594, ZNF594-DT, DHX33, ENSG00000262099, RNASEK-C17orf49,
SLC16A13, ENSG00000224647, TMEM256, ENSG00000262481, TMEM102, MPDU1, MPDU1-AS1, ALOXE3, SNORD118, LINC00324, SCO1, ADPRM, HS3ST3B1, TEKT3, TVP23B, SPECC1, TMEM11, TMEM11-DT, LYRM9, ENSG00000266202, ALDOC, PHF12, SEZ6, AC104564.4, SSH2,
RAB11FIP4, PSMD11, ASIC2, RFFL, NLE1, SLFN5, AC022916.1, ENSG00000289211, PIGW, MYO19, AC243571.2, DDX52, PSMB3, PIP4K2B, LASP1, COASY, MLX, RETREG3, TUBG1, RND2, GRN, KANSL1, ENSG00000261575, ENSG00000291018, KPNB1,
KPNB1-DT, ZNF652, DLX4, MRPL27, EME1, ACSF2, ANKRD40, NME1-NME2, NME1, TRIM25, AC015912.3, INTS2, METTL2A, CYB561, DCAF7, ENSG00000288894, PRKCA, NOL11, AC005332.4, ENSG00000290793, SLC16A6, MAP2K6, VCF1, MTNAP1, ATP5PD,
SUMO2, MIF4GD, MIF4GD-DT, SLC25A19, CASKIN2, TSEN54, LLGL2, EXOC7, PRPSAP1, SNHG16, AC015802.4, MIR636, SEPTIN9, AC120024.1, RPTOR, ENSG00000289764, CHMP6, BAIAP2-DT, AC110285.5, AC139149.1, FASN, TBCD, METRNL, TGIF1, LINC00667,
ENSG00000264575, AP001496.2, IMPA2, PSMG2, CEP76, CEP192, TTC39C, AC017100.1, PIAS2, KATNAL2, SKOR2, CCDC68, WDR7, NEDD4L, LMAN1, RELCH, PIGN, BCL2, ZNF407, ZNF407-AS1, ZNF516, ZNF516-DT, NFATC1, R3HDM4, ARHGAP45,
MIDN, ENSG00000288704, MBD3, PLEKHJ1, SF3A2, MIR6789, SPPL2B, LSM7, NFIC, HMG20B, SIRT6, ANKRD24, SH3GL1, HSD11B1L, MICOS13, ALKBH7, HNRNPM, ENSG00000279827, ZNF317, RPL10P15, PIN1, PIN1-DT, KEAP1, SMARCA4, ELOF1,
ZNF709, ENSG00000269755, GADD45GIP1, ASF1B, ADGRL1-AS1, DNAJB1, TECR, WIZ, LSM4, REX1BD, TMEM59L, SUGP2, ARMC6, ENSG00000064489, RFXANK, BORCS8, TSSK6, NDUFA13, ENSG00000258674, LPAR2, GMIP, ZNF14, AC092329.4, CEBPA, CEBPA-DT,
PDCD2L, ZNF302, SCGB2B2, ENSG00000279329, ZNF30, ENSG00000270876, IGFLR1, ZFP82, ZNF790, GGN, SPRED3, ZNF780B, NUMBL, AC243960.3, ENSG00000289298, ZNF575, ZNF155, ZNF224, ZNF225-AS1, ZNF225, ZNF226, AC138470.2, ENSG00000267173, ZNF285, PPP1R13L,
EML2-AS1, ENSG00000279407, PPP5C, AP2S1, NPAS1, CARD8, CARD8-AS1, KDELR1, CGB2, DKKL1, PNKP, ENSG00000287001, KLKP1, ZNF175, ENSG00000289967, ZNF615, ZNF888, ENSG00000269646, ZNF321P, LENG9, PPP6R1, CCDC106, ZNF264, ZNF419, ENSG00000268107,
ZNF773, ZNF134, ZNF586, ZNF8-ERVK3-1, ZNF8-DT, ZNF8, ENSG00000252211, ZNF584, ENSG00000232098, ZNF132, ENSG00000269473, TMEM18, ADI1, LOC124907725, ADAM17, ENSG00000271855, HADHA, HADHB, ENSG00000227938, STRN, AC009236.1, SPTBN1, PRORSD1P, VRK2, AC068193.1,
FAM161A, ENSG00000289247, UGP2, PELI1, LOC105369167, PPP3R1-AS1, AAK1, MCEE, MPHOSPH10, SMYD5, PCGF1, POLE4, RNF181, ENSG00000288858, KANSL3, COX5B, MGAT4A, BCL2L11, AC017002.6, ZC3H6, POLR1B, AC104653.2, ACTR3, ACTR3-AS1, PTPN4,
AC068282.2, POLR2D, UGGT1, ENSG00000289982, FAM168B, WDSUB1, BAZ2B, IFIH1, GORASP2, MAP3K20, ATP5MC3, MTX2, MFSD6, SLC39A10, SF3B1, SATB2-AS1, CCNYL1, FZD5, ENSG00000288732, CATIP-AS1, ENSG00000288819, AC021016.3, TTLL4, ENSG00000290093, TUBA4A,
INHA, FARSB, WDFY1, ENSG00000286239, CUL3, MSL3P1, LRRFIP1, KIF1A, STK25, ENSG00000289555, D2HGDH, AC114730.1, LINC03100, ENSG00000291147, ZCCHC3, TBC1D20, PSMF1, AL110114.1, STK35, ISM1, TASP1, BFSP1, KIZ, LOC284788, ENSG00000234832,
ACSS1, ASXL1, ENSG00000286311, PXMP4, UQCC1, RPN2, CTNNBL1, FITM2, STK4-DT, PIGT, CTSA, NEURL2, NCOA3, ZNFX1, ZFAS1, SNORD12C, ENSG00000274760, ENSG00000277830, SLC9A8, LINC01273, PCK1, ENSG00000225806, PHACTR3, ENSG00000275437, AL357033.3,
SLC17A9, MIR124-3, BIRC7, MIR3196, UCKL1, C20orf204, ENSG00000156273, CFAP298, CFAP298-TCP10L, PAXBP1, EPCIP-AS1, ENSG00000237945, ATP5PO, CBR3, HLCS, HLCS-AS1, ETS2, C2CD2, ENSG00000237864, CSTB, TRAPPC10, ADARB1, CLTCL1, ENSG00000287146, COMT
